# PMC7327976-mmc3.xlsx-down In ESRD-Symbol

Organism: Homo sapiens
Source: Enrichr library Rummagene signatures
Set type: gene sets mined from supplementary tables of open-access papers
Resource: https://rummagene.com/

Labelled down (959):
AANAT, ABHD18, ABI3BP, ABO, ACACB, ACAN, ACHE, ACR, ACRV1, ADAM12, ADAM18, ADAM22, ADAM28, ADAMTS12, ADAMTS13, ADAMTS2, ADAMTS3, ADAMTS5, ADAMTS7, ADAMTS8, ADAMTS9, ADAMTSL2, ADAMTSL3, ADAMTSL4, ADCYAP1,
ADGRA3, ADGRB1, ADM2, AEBP1, AGER, AGRN, AGRP, AGT, AHSG, AKR1B10, AKR1B15, ALAS2, ALKBH1, ALPG, ALPI, ALPL, ALPP, AMBN, AMBP, AMELX, AMELY, AMPD1, ANGEL1, ANGPT1, ANGPT2,
ANGPT4, ANGPTL2, ANGPTL7, ANGPTL8, ANK1, ANTXR1, AOC2, AOC3, APOA1, APOC1, APOC3, APOD, APOE, APOF, APOH, APOM, ARHGAP6, ART3, ARTN, ASCL1, ATAT1, AVP, AZGP1, B3GALT5, B3GNT3,
B4GALNT1, B4GALT1, B4GALT4, B4GALT5, B9D1, BACE2, BCAN, BCHE, BCKDHB, BGN, BMAL1, BMP1, BMP15, BMP2, BMP3, BMP4, BMP5, BMP6, BMP7, BMP8A, BMP8B, BPIFA1, BRINP1, BRINP2, BRINP3,
C1QL1, C1QTNF3, C1R, C1RL, C1S, C2CD2, C4BPA, C8A, C8G, CA11, CA6, CA9, CABP1, CACNA2D1, CADM3, CALCA, CAMP, CARM1, CARTPT, CASP4, CASP5, CASQ1, CATSPERG, CCDC134, CCL1,
CCL15, CCL17, CCL18, CCL19, CCL2, CCL21, CCL22, CCL23, CCL24, CCL25, CCL3, CCL3L1, CCL3L3, CCL8, CCN3, CCN4, CCN5, CCNA2, CD177, CD209, CD24, CD300A, CD40, CDCP1, CDHR5,
CDSN, CEACAM1, CEACAM21, CEACAM5, CEACAM6, CEACAM7, CEL, CELA2A, CELA2B, CELA3A, CELA3B, CES3, CFHR1, CFHR2, CGA, CHAD, CHGA, CHGB, CHI3L1, CHIT1, CHPF, CHRD, CHRDL1, CHST1, CHST5,
CHST6, CLCA2, CLCA4, CLPS, CMA1, CNPY4, CNTN1, CNTN2, CNTN5, COCH, COL10A1, COL11A1, COL11A2, COL14A1, COL17A1, COL18A1, COL19A1, COL1A1, COL1A2, COL2A1, COL3A1, COL4A1, COL4A2, COL4A3, COL4A4,
COL4A6, COL5A1, COL5A3, COL6A1, COL7A1, COL8A1, COL9A1, COL9A2, COL9A3, COLGALT2, COLQ, COMP, CORT, CPA1, CPA2, CPA3, CPA4, CPB1, CPB2, CPE, CPN1, CPN2, CRB1, CRH, CRHBP,
CRHR1, CRHR2, CRISP1, CRISP3, CRLF2, CRP, CSAD, CSF1, CSF2, CSF2RA, CSF3R, CSH1, CSH2, CSHL1, CSN2, CST5, CT55, CTAGE1, CTAGE15, CTAGE4, CTAGE6, CTAGE8, CTAGE9, CTRB1, CTRB2,
CTRL, CTSE, CUBN, CX3CL1, CXCL11, CXCL12, CXCL14, CXCL5, CXCL6, CXCL9, CYP26B1, CYP2B6, CYP2C18, CYP2C19, CYP2C9, CYP2E1, CYP2J2, CYP4F11, CYP4F12, CYP4F2, CYP4F3, DAO, DBH, DDX17, DEFA5,
DEFB1, DHRS9, DIPK2B, DKK1, DKK3, DKK4, DLG4, DMP1, DNASE1, DNASE1L2, DNASE2B, DPEP3, DPT, DSCAM, ECM1, EDA, EDDM3A, EDDM3B, EDN1, EDN2, EDN3, EFEMP1, EFEMP2, EFNA1, EFNA2,
EGFL6, EGFL7, EGFR, EHF, ELANE, ELN, EMC10, EMCN, EMID1, EMILIN1, ENDOU, ENOX1, ENPP3, ENTPD5, EPHA7, EPHB2, EPO, EPOR, ERAP1, ERLIN1, ERN2, ERO1B, ERP44, ESRP1, EXOG,
F10, F11, F12, F13B, F2, F7, FABP6, FAM3A, FAP, FASLG, FAT1, FBLN1, FBLN2, FBN1, FCMR, FCN1, FCN2, FETUB, FGA, FGB, FGF1, FGF17, FGF18, FGF2, FGF21,
FGF23, FGF3, FGF5, FGF6, FGFBP1, FGFR2, FGFR3, FGFR4, FGG, FGL1, FHOD3, FICD, FJX1, FKBP10, FKRP, FLRT1, FLT4, FMOD, FN1, FNDC4, FOLR1, FOXRED2, FRAS1, FRZB, FSHR,
FSTL4, FXYD3, GABRA2, GAL, GAL3ST1, GAS6, GAST, GC, GCG, GDF10, GDF11, GDF15, GDF2, GDF3, GDF5, GDF7, GDNF, GFER, GFOD1, GFOD2, GFRA4, GGA2, GGT5, GH1, GH2,
GHRH, GHRHR, GIP, GKN1, GLB1L, GLS, GP2, GPC1, GPC3, GPC4, GPD2, GPLD1, GPX3, GPX5, GREM1, GREM2, GRIA3, GRIA4, GRIK2, GRM3, GRM5, GRP, GSG1, GSN, GUCA2B,
GYPA, GYPB, GYPE, H6PD, HABP2, HAMP, HAPLN1, HAPLN2, HCRT, HEXA, HGFAC, HHIPL2, HP, HPR, HPSE2, HPX, HRC, HRG, HS3ST1, HS6ST1, HSPB6, HSPG2, HYAL1, IDS, IDUA,
IFNA1, IFNA10, IFNA13, IFNA14, IFNA16, IFNA17, IFNA2, IFNA21, IFNA4, IFNA5, IFNA6, IFNA7, IFNA8, IFNB1, IGF1, IGFBP2, IGFBP4, IGFBP5, IGFBP6, IGSF1, IL11, IL16, IL17A, IL17RB, IL17RC,
IL18BP, IL19, IL1A, IL1R2, IL1RAP, IL1RN, IL2, IL21, IL22, IL24, IL25, IL3, IL33R, IL36A, IL36G, IL36RN, IL4, IL5, IL5RA, IL6R, IL7R, IL9, IL9R, IMPG1, INHA,
INHBB, INHBC, INPP5A, INS, INSL3, INSL5, INSL6, INTS3, ISLR, ITGB3, ITGBL1, ITIH2, ITIH4, ITIH5, IZUMO4, KAZALD1, KDM3B, KDM6A, KIAA0319, KIR2DL1, KIR2DL2, KIR2DL3, KIR2DL4, KIR2DL5A, KIR2DL5B,
KIR2DP1, KIR2DS1, KIR2DS2, KIR2DS3, KIR2DS4, KIR2DS5, KIR3DL1, KIR3DL2, KIR3DL3, KIR3DP1, KIR3DS1, KISS1, KITLG, KL, KLHL11, KLK1, KLK10, KLK11, KLK12, KLK13, KLK14, KLK5, KLK8, KLKB1, KREMEN2,
LAD1, LALBA, LAMA1, LAMA2, LAMA3, LAMA4, LAMA5, LAMB1, LAMB3, LAMC2, LAT2, LBP, LCAT, LCN2, LECT2, LEFTY1, LFNG, LGI1, LGI2, LIF, LIFR, LILRA5, LINC02210-CRHR1, LIPC, LIPF,
LIPG, LOX, LOXL2, LPO, LRRC17, LRRC32, LTA, LTBP2, LTBP4, LTF, LY6G5C, LYPD1, LYZL6, MAP3K9, MASP1, MASP2, MATN1, MAU2, MBL2, MCF2L, MEGF6, MELTF, MEP1B, MEPE, MET,
METRN, MFAP2, MFAP3L, MFAP5, MFNG, MGAT3, MGP, MIA, MIA2, MLXIPL, MMP11, MMP12, MMP13, MMP16, MMP17, MMP19, MMP2, MMP20, MMP24, MMP25, MMP27, MMP28, MMP9, MPO, MR1,
MRPL2, MSMB, MSRB2, MTCL2, MUC1, MUC16, MUC2, MUC3A, MUC3B, MUC4, MUC5AC, MUC5B, MYL1, MZB1, NAGLU, NCAM1, NDNF, NDP, NECTIN1, NENF, NGF, NGLY1, NID2, NLGN3, NLGN4X,
NLGN4Y, NMB, NODAL, NPFF, NPPA, NPPB, NPPC, NPTX2, NPVF, NRCAM, NRG1, NRG2, NRP1, NRP2, NRTN, NRXN1, NT5DC3, NT5E, NTF3, NTN1, NTNG1, NTS, NXPE4, NXPH3, NXPH4,
NYX, OCLN, ODAM, OLFM1, OLFML2A, OMD, OPCML, ORM1, ORM2, OSM, OTOR, OVGP1, OXT, P3H2, P3H3, P3H4, PAMR1, PAPPA, PAPPA2, PAX2, PAX4, PCDHA10, PCSK1, PCSK1N, PCSK6,
PDCD1LG2, PDE11A, PDGFA, PDGFB, PDGFRA, PDGFRL, PDIA2, PF4, PF4V1, PGC, PGF, PGLYRP1, PGLYRP4, PHLPP1, PIGL, PIGR, PLA2G2A, PLA2G2D, PLA2G2E, PLA2G2F, PLA2G3, PLA2G5, PLA2R1, PLAC1, PLAT,
PLG, PLXDC1, PLXNB1, PMEL, PNLIP, PNLIPRP1, PODNL1, POFUT1, POFUT2, POGLUT2, POLL, POMC, PON1, PON3, PPIC, PPY, PRB1, PRB2, PRB3, PRB4, PRELP, PRG2, PRH1, PRH2, PRKD1,
PRL, PRLH, PRLR, PROC, PROZ, PRSS1, PRSS2, PRSS21, PRSS3, PRSS3P2, PRSS50, PRSS8, PRTN3, PSG1, PSG3, PSG4, PSG6, PSG7, PSG8, PSG9, PSORS1C2, PTHLH, PTK7, PTN, PTPRD,
PTPRF, PTPRJ, PTPRZ1, PVR, PXDN, PYY, PYY3, PZP, QPRT, RAB26, RAB36, RAPGEF5, RARRES1, RARRES2, RBP3, RBP4, RCN3, RDH11, REG1A, REG1B, REG3A, REG3G, REN, REPS2, RIC3,
RLN1, RLN2, RNASE1, RNASE2, RNASE3, ROR1, S100A13, S100A7, S100A7A, S100A7P3, SAP30, SCG2, SCG5, SCGB1A1, SCGN, SCRG1, SCT, SCUBE3, SDC1, SDHD, SEL1L, SEMA3A, SEMA3D, SEMA3F, SEMA3G,
SEMA4G, SEMA6C, SERPINA1, SERPINA6, SERPINA7, SERPINB5, SERPINC1, SERPIND1, SERPINE1, SERPINE2, SERPINH1, SFN, SFRP1, SFRP4, SFRP5, SFTPB, SFTPC, SGCA, SHH, SLAMF1, SLC8A1, SLIT1, SLIT3, SLPI, SLURP1,
SMPD1, SMPDL3B, SMR3A, SNCA, SNED1, SNTB1, SNTB2, SOD3, SORL1, SOSTDC1, SPARC, SPARCL1, SPINK1, SPINK4, SPINT3, SPOCK3, SPON1, SPP1, SPP2, SRPX2, ST3GAL2, ST6GALNAC2, ST6GALNAC5, ST8SIA2, ST8SIA4,
STC1, STC2, STX1A, SULF1, SUSD4, TAC3, TAGLN2, TBL2, TBX10, TEK, TF, TFF1, TFF2, TFF3, TFPI2, TG, TGFA, TGFB1, TGFB2, TGFB3, TGFBR1, THBS3, THBS4, THPO, THSD4,
THSD7A, TIMP3, TINAGL1, TLL1, TLL2, TMPRSS11D, TMPRSS11E, TMPRSS2, TNFAIP6, TNFRSF11A, TNFRSF11B, TNFRSF1A, TNFRSF25, TNFSF11, TNFSF14, TNN, TNR, TNXA, TNXB, TPO, TPST1, TREH, TREM2, TRIM24, TSHB,
TSHR, TTR, TUB, TULP1, UGT2B10, UGT2B11, UGT2B15, UGT2B17, UGT2B28, UGT2B4, UGT2B7, ULBP1, ULBP2, ULBP3, USH2A, USP11, VASH2, VEGFC, VGF, VPREB3, VSTM4, VWA1, VWA7, WFDC1, WFDC2,
WIF1, WNT1, WNT10B, WNT2, WNT4, WNT5A, WNT6, WNT8B, WSCD2

Study: PMC7327976
